GO term: negative regulation of inositol phosphate biosynthetic process
Species: Bos taurus
Database: Gene Ontology annotations
Description: Any process that decreases the rate, frequency or extent of inositol phosphate biosynthesis. Inositol phosphate biosynthetic processes are the chemical reactions and pathways resulting in the formation of an inositol phosphate, 1,2,3,4,5,6-cyclohexanehexol, with one or more phosphate groups attached.
Identifier: GO:0010920
Synonyms: negative regulation of inositol phosphate biosynthesis
Parent terms: is a negative regulation of phosphorus metabolic process; is a regulation of inositol phosphate biosynthetic process; is a negative regulation of carbohydrate metabolic process; is a negative regulation of alcohol biosynthetic process
Regulates: negatively regulates inositol phosphate biosynthetic process
Aspect: biological process
Evidence codes: IEA electronic annotation

Genes annotated directly (1):
- PLEK (pleckstrin): involved in, IEA
